Organism: Homo sapiens
Source: Enrichr library Virus-Host PPI P-HIPSTer 2020
Set type: human proteins that interact, or are predicted to interact, with a virus or viral protein
Resource: http://phipster.org/

Genes (19):
ATM, BRCA1, GRB2, KATNAL1, KATNAL2, SRC, STAT1, TAP2, TERF1, TERF2, TK1, VCP, YME1L1, YWHAB, YWHAE, YWHAG, YWHAH, YWHAQ, YWHAZ

Set: Human rhinovirus B72 2C
